Organism: Homo sapiens
Source: ChEA3 tissue library, lung
Content: genes co-expressed with the factor in samples of this tissue

Co-expressed genes (300):
GEMIN6, ZNF850, ZNF99, ATP1A4, CHST12, DHODH, PLEKHD1, ZNF674, ZNF716, PRDM7, SLC52A1, CCDC158, CA5A, NANOG, ZNF20, CACNG8, VMAC, CTRC, SVOP, ACBD7, FOXL2NB, CYP1A2, RP11-111M22.2, ZNF225, PAAF1,
KCNA7, A1BG, CATSPERG, ZNF556, LRRC2, ATP6V0A2, SMIM31, DRAXIN, ZNF791, MYT1L, CYP4F8, RP11-307A17.2, RP11-1016B18.1, NIBAN3, SYT5, C2orf92, C2orf81, AF111168.1, CTB-167G5.6, ZBTB3, HECW1, ZNF793, CEP89, TRPM1, TRIM73,
SLC51A, CTC-281F24.3, CDH18, RASL10B, RFX4, CTD-2521M24.4, ZKSCAN3, ZNF526, LIN28A, LRRC57, ABRAXAS1, UNC45B, ZNF713, ZNF8, KIR3DX1, MRPL48, ELMOD1, DISP2, SLC19A4P, VWA5B1, ZNHIT3, CHRNA7, MOCS3, PCDHA9, MYL10,
MED15P9, HINFP, MOV10L1, ZNF665, C5AR2, CERS5, METTL2B, RIMS2, ZNF383, IRGQ, RAD51D, ZNF273, ZDHHC24, FNBP1P1, PCDHGA6, ZNF766, FLT3LG, AL136097.1, ZNF844, ZNF257, CHST6, ORC6, ACSL6, RP5-859M6.1, GFOD2,
ZNF200, RP5-1000K24.2, ZNF506, SLC2A5, ZNF557, HAMP, XKR4, SPRYD4, KCTD19, LINC02210, SLC9A4, INSYN1, PLA2G4D, ZNF876P, C15orf40, BNIP3P28, ATF7IP2, HYKK, HAUS8, MTO1, PPP5D1P, SLC26A8, AC093642.5, ZNF568, GYG2P1,
ZBTB8B, TYRO3, NPFFR1, ZBTB8A, BBIP1, MRPS17P1, MTPAP, ZNF814, C19orf44, ZNF250, CCDC150, MLANA, TRUB2, RP11-270M14.1, TSSC2, ZNF788P, CYP27C1, ALG9, ARSG, TSLIG3C, IGHVII-30-43, ZNF461, TTPA, NMNAT1, SERPINA10,
CRYBB2P1, MCM8, CLN3, PDE6A, THAP6, ZNF583, FRRS1L, PKNOX1, SLC35E3, RP11-231P20.2, GUSBP3, LINS1, ZNF639, CRACR2A, MGAT4C, CATSPER2, RPS6KA5, ANKLE1, GALR1, PTCD2, CRX, COX18, RDH13, ZNF826P, AGXT,
ARHGAP42P5, RP11-339B9.1, NLRP12, MS4A10, SFXN2, ZNF670-ZNF695, MAP1LC3C, PKD1L2, MCF2L2, SLC60A2, CLEC3A, ZNF124, UNC13C, TYW5, KIF6, CCDC127, MPLKIP, CYB5R5, KCNB1, SNX29P2, SGSM1, PRSS40A, DDX50P1, GTF2IP7, FAM227A,
CCDC90B, SIGLEC8, SLC4A8, HELB, RP11-365F18.3, ZNF549, PCDH11X, ZNF169, GOLGA8R, ZNF519, TCF23, RP11-791G16.2, THOC5, WHAMM, KCNK6, CHEK2, PDE12, HUNK, CCDC30, ZNF684, CCDC122, TCAF2, CA6, ZNF555, RNF115,
CLNK, FAM227B, FAM27D1, RDH5, ZNF419, ADGRD2, LRRTM4, ZNF567, ARL10, RIC3, OR7E94P, ZIM3, OPRD1, ZNF90, RP11-192H23.4, MED18, MROH7, GRIN2B, ALG11, AARD, UPB1, EYS, ACSM2B, FAM221A, LYRM4,
NOTO, HERC2P5, CDH8, ZNF527, TPH2, CFAP92, IZUMO2, ZNF234, LDHAL6CP, IGHVII-28-2, HERC2P8, METTL21A, FAM153B, ORAI2, RP1L1, NOS1, AMD1P4, CMB9-22P13.1, COL9A1, TFAP4, NUDT17, RGMA, NKAP, NRDE2, CCL28,
MAP3K15, ZNF283, EIF4E, AC008565.1, CYP20A1, MED9, CSMD3, TLCD2, AL354828.1, FAM161A, RPL31P12, C17orf75, SLC38A6, RILPL2, ETFB, RP11-331G2.6, RP11-646I6.3, SLC7A14, TMEM192, PIPOX, TMPRSS11BNL, RP11-644F5.10, SEC14L6, C1orf167, POLR2J2

Transcription factor: ZSCAN22 (zinc finger and SCAN domain containing 22)
